Set: Keratoglobus
Species: Homo sapiens
Database: Harmonizome dataset DisGeNET Gene-Disease Associations
Description: Limbus-to-limbus corneal thinning, often greatest in the periphery, with globular protrusion of the cornea. (Human Phenotype Ontology, HP_0001119)
Link: https://www.disgenet.org/browser/0/1/0/C3887531
Set type: disease
Association: gene-disease associations curated from genetic association studies
Measurement: genetic association by data aggregation from genome-wide association and other genetic association studies

Genes (9):
COL1A1, COL8A1, PIEZO2, COL5A2, COL5A1, PRDM5, ZNF469, SLC2A10, COL8A2
